Disease: familial focal epilepsy with variable foci 3
Species: Xenopus laevis
Database: Alliance of Genome Resources disease annotations
Description: A familial focal epilepsy with variable foci that has material basis in heterozygous mutation in the NPRL3 gene on chromosome 16p13.
Identifier: DOID:0081423
Synonyms: FFEVF3; NPRL3-related condition
Parent terms: is a familial focal epilepsy with variable foci
Evidence codes: IEA electronic annotation

Associated genes (1):
- nprl3.L (NPR3-like, GATOR1 complex subunit L homeolog): implicated via orthology, IEA based on NPRL3 (Hsa)
